penile erection
Mus musculus, miEAA, miRPathDB GO Biological process mature

microRNAs (2):
- mmu-miR-503-5p
- mmu-miR-664-3p
